Spinocerebellar ataxia type 36 ORPHA:276198
Homo sapiens, Enrichr library Orphanet Augmented 2021

Set type: genes associated with a disease
Resource: http://www.orphadata.org/

Genes (101):
- ABCF2 (ATP binding cassette subfamily F member 2)
- ADSL (adenylosuccinate lyase)
- AURKB (aurora kinase B)
- BRIX1 (biogenesis of ribosomes BRX1)
- BUB3 (BUB3 mitotic checkpoint protein)
- BYSL (bystin like)
- C19orf48P (chromosome 19 open reading frame 48, pseudogene)
- C1QBP (complement C1q binding protein)
- CCT2 (chaperonin containing TCP1 subunit 2)
- CCT3 (chaperonin containing TCP1 subunit 3)
- CCT4 (chaperonin containing TCP1 subunit 4)
- CCT5 (chaperonin containing TCP1 subunit 5)
- CCT6A (chaperonin containing TCP1 subunit 6A)
- CCT7 (chaperonin containing TCP1 subunit 7)
- CCT8 (chaperonin containing TCP1 subunit 8)
- CDC45 (cell division cycle 45)
- CDCA5 (cell division cycle associated 5)
- CDCA8 (cell division cycle associated 8)
- CTPS1 (CTP synthase 1)
- DDX56 (DEAD-box helicase 56)
- DKC1 (dyskerin pseudouridine synthase 1)
- DPH2 (diphthamide biosynthesis 2)
- EBNA1BP2 (EBNA1 binding protein 2)
- EFTUD2 (elongation factor Tu GTP binding domain containing 2)
- EIF3B (eukaryotic translation initiation factor 3 subunit B)
- EME1 (essential meiotic structure-specific endonuclease 1)
- EXOSC2 (exosome component 2)
- FANCI (FA complementation group I)
- FBL (fibrillarin rRNA 2'-O-methyltransferase)
- FEN1 (flap structure-specific endonuclease 1)
- FTSJ3 (FtsJ RNA 2'-O-methyltransferase 3)
- GART (phosphoribosylglycinamide formyltransferase, phosphoribosylglycinamide synthetase, phosphoribosylaminoimidazole synthetase)
- GEMIN4 (gem nuclear organelle associated protein 4)
- GINS2 (GINS complex subunit 2)
- GMNN (geminin DNA replication inhibitor)
- GNL3 (G protein nucleolar 3)
- GPATCH4 (G-patch domain containing 4 (gene/pseudogene))
- GTPBP4 (GTP binding protein 4)
- HSP90AB1 (heat shock protein 90 alpha family class B member 1)
- HSPD1 (heat shock protein family D (Hsp60) member 1)
- ILF2 (interleukin enhancer binding factor 2)
- ILF3 (interleukin enhancer binding factor 3)
- IMPDH2 (inosine monophosphate dehydrogenase 2)
- KIF22 (kinesin family member 22)
- KPNA2 (karyopherin subunit alpha 2)
- MCM3 (minichromosome maintenance complex component 3)
- MCM4 (minichromosome maintenance complex component 4)
- MCM7 (minichromosome maintenance complex component 7)
- MIS18A (MIS18 kinetochore protein A)
- MRTO4 (MRT4 homolog, ribosome maturation factor)
- NAT10 (N-acetyltransferase 10)
- NLE1 (notchless homolog 1)
- NOC2L (NOC2 like nucleolar associated transcriptional repressor)
- NOL11 (nucleolar protein 11)
- NOLC1 (nucleolar and coiled-body phosphoprotein 1)
- NONO (non-POU domain containing octamer binding)
- NOP16 (NOP16 nucleolar protein)
- NOP2 (NOP2 nucleolar protein)
- NOP56 (NOP56 ribonucleoprotein)
- NOP58 (NOP58 ribonucleoprotein)
- NPM1 (nucleophosmin 1)
- NPM3 (nucleophosmin/nucleoplasmin 3)
- ORC1 (origin recognition complex subunit 1)
- PA2G4 (proliferation-associated 2G4)
- PCNA (proliferating cell nuclear antigen)
- PDCD11 (programmed cell death 11)
- PES1 (pescadillo ribosomal biogenesis factor 1)
- PFAS (phosphoribosylformylglycinamidine synthase)
- POLR1B (RNA polymerase I subunit B)
- PPM1G (protein phosphatase, Mg2+/Mn2+ dependent 1G)
- PRMT1 (protein arginine methyltransferase 1)
- PRMT5 (protein arginine methyltransferase 5)
- PRPF4 (pre-mRNA splicing tri-snRNP complex factor PRPF4)
- RAN (RAN, member RAS oncogene family)
- RANBP1 (RAN binding protein 1)
- RBMX (RNA binding motif protein X-linked)
- RCC1 (regulator of chromosome condensation 1)
- RFC4 (replication factor C subunit 4)
- RFC5 (replication factor C subunit 5)
- RNASEH2A (ribonuclease H2 subunit A)
- RRP9 (ribosomal RNA processing 9, U3 small nucleolar RNA binding protein)
- RSL1D1 (ribosomal L1 domain containing 1)
- RUVBL1 (RuvB like AAA ATPase 1)
- SAAL1 (serum amyloid A like 1)
- SAE1 (SUMO1 activating enzyme subunit 1)
- SF3A3 (splicing factor 3a subunit 3)
- SNRPB (small nuclear ribonucleoprotein polypeptides B and B1)
- SSRP1 (structure specific recognition protein 1)
- STIP1 (stress induced phosphoprotein 1)
- SUPT16H (SPT16 homolog, facilitates chromatin remodeling subunit)
- TCOF1 (treacle ribosome biogenesis factor 1)
- TEDC2 (tubulin epsilon and delta complex 2)
- TIMELESS (timeless circadian regulator)
- TRAIP (TRAF interacting protein)
- TSR1 (TSR1 ribosome maturation factor)
- TWNK (twinkle mtDNA helicase)
- WDR4 (WDR4 tRNA N7-guanosine methyltransferase non-catalytic subunit)
- WDR43 (WD repeat domain 43)
- XPO5 (exportin 5)
- XRCC6 (X-ray repair cross complementing 6)
- ZWINT (ZW10 interacting kinetochore protein)
